# negative regulation of oocyte maturation

Organism: Danio rerio
Source: Gene Ontology annotations
Aspect: biological process
Evidence codes: IDA direct assay; IEA electronic annotation

Any process that stops, prevents or reduces the frequency, rate or extent of oocyte maturation.

Genes annotated directly (1):
- gper1 (G protein-coupled estrogen receptor 1): involved in, IDA PMID:18420744; IEA

Identifier: GO:1900194
Synonyms: down regulation of oocyte maturation; down-regulation of oocyte maturation; downregulation of oocyte maturation
Parent terms: is a regulation of oocyte maturation; is a negative regulation of cell maturation; is a negative regulation of reproductive process
Regulates: negatively regulates oocyte maturation
